Organism: Homo sapiens
Source: Harmonizome
Statements describing functions of genes distilled from biomedical publications

diterpenoid: BAK1, BAX, BCL2, OPRK1, SULT1E1
aptitude: HBB, HSPA9
phf11: DPP10, ITGB3, PHF11, POU2F1
  PHD finger protein 11.  (NCBI Entrez Gene Database, 51131)
bronchospasm: ADRB2, CD55, EDN1
mus308: HELQ, POLN
prrp: PRLH, PRLHR
pga: CASP1, ENO2, IL1B
mir1405p: ADAM10, BMP2, MIR140
anticonvulsant: ABCB1, ABCG2, CA2, NRG1, SV2A
  A drug used to prevent seizures or reduce their severity. (Chemical Entities of Biological Interest Ontology, CHEBI_35623)
mrs: ATXN1, IDH1, SOD1, UNC93B1
cvc: CAV2, CAV3, FLOT2
ttyh13: NEDD4L, TTYH1, TTYH2, TTYH3
psh: CTNNB1, NKX2-1
propafenone: CYP2D6, KCNB1
  An aromatic ketone that is 3-(propylamino)propane-1,2-diol in which the hydrogen of the primary hydroxy group is replaced by a 2-(3-phenylpropanoyl)phenyl group. It is a class 1C antiarrhythmic drug with local anesthetic effects, and is used as the hydrochloride salt in the management of supraventricular and ventricular arrhythmias. (Chemical Entities of Biological Interest Ontology, CHEBI_63619)
s311c: DRD2, PON1, PON2
glycosyl: ABO, CDH13, CLU, NCSTN, OGT, TNF
aleglitazar: PPARA, PPARG
s195: CLIP1, CSNK2A1, OSBP, PLK1
vasa: DAZL, DDX4, F2RL3, HMGA2, NOS3, VEGFA
mccs: CCND1, CTNNBIP1
p53p63: MFGE8, TP63
ipaf: CASP1, NLRC4, NLRP3, PYCARD, TP53
c12: CYP3A5, MMAB
p85a: IGF1, IGF1R, MIR486-1, PIK3R1
cycd1: CCND1, CDKN1A, DYRK1A
murr1: ATP7B, CAND1, COMMD1, RAB7A, SCNN1D
g13: GLI1, GNA13, GSN, HAX1, IL10, SMO
osmolarity: ACAN, AQP1, COL2A1, F2R, TRPV4
schizotypal: BDNF, CACNA1C, COMT, PRODH, ZNF804A
p028: CHRNA5, PCM1

Collection: GeneRIF Biological Term Annotations
